Organism: Homo sapiens
Source: Harmonizome dataset DisGeNET Gene-Phenotype Associations
Set type: phenotype
Association: gene-phenotype associations curated from genetic association studies
Measurement: genetic association by data aggregation from genome-wide association and other genetic association studies

Genes (8):
ABL1 EVPL HIF1A HPGDS LONP1 PIM1 PPARG PTGDS

Set: Indolence
Link: https://www.disgenet.org/browser/0/1/0/C1845247
